Erectile Dysfunction
Homo sapiens, Comparative Toxicogenomics Database

Identifier: MESH:D007172

Marker or mechanism genes (9):
- BCL2 (BCL2 apoptosis regulator): PMID 12394778
- NOS3 (nitric oxide synthase 3): PMID 12002441, 17071732
- VEGFA (vascular endothelial growth factor A): PMID 12002441
- EDNRA (endothelin receptor type A): PMID 18823320
- EDN1 (endothelin 1): PMID 12002441
- SHBG (sex hormone binding globulin): PMID 17961146
- PRL (prolactin): PMID 15829128, 387166, 4001434, 7878608, 8845563
- BCL2L1 (BCL2 like 1): PMID 12394778
- GRIN3A (glutamate ionotropic receptor NMDA type subunit 3A): PMID 19295509

Therapeutic target genes (2):
- VIP (vasoactive intestinal peptide): PMID 10233493
- NOS3 (nitric oxide synthase 3): PMID 12002441, 17071732
